Organism: Mus musculus
Source: MSigDB 2026.2.Mm, GO biological process

Members (10):
Gdnf, Rab3b, Prkn, Nat8l, Drd2, Snca, Slc6a3, Park7, Slc6a2, Tor1a

Gene set: GOBP_DOPAMINE_UPTAKE_INVOLVED_IN_SYNAPTIC_TRANSMISSION
dopamine uptake involved in synaptic transmission
Exact source: GO:0051583
